Organism: Danio rerio
Source: FishEnrichr library Phenotype GeneRIF Predicted zscore
Set type: genes predicted for the term from their co-expression with genes already linked to it

Genes (85):
- ahr2 (aryl hydrocarbon receptor 2)
- ak2 (adenylate kinase 2)
- aldh8a1 (aldehyde dehydrogenase 8 family, member A1)
- anxa4 (annexin A4)
- aqp1a.1 (aquaporin 1 (Colton blood group) a, tandem duplicate 1)
- aqp8a.1 (aquaporin 8a, tandem duplicate 1)
- bmp10 (bone morphogenetic protein 10)
- cap1 (cyclase associated actin cytoskeleton regulatory protein 1)
- caspa (caspase a)
- cav1 (caveolin 1)
- cd164 (CD164 molecule, sialomucin)
- cd2ap (CD2 associated protein)
- cdh5 (cadherin 5)
- cebp1 (CCAAT/enhancer binding protein (C/EBP) 1)
- cebpa (CCAAT enhancer binding protein alpha)
- cfl1l (cofilin 1 (non-muscle), like)
- cnn2 (calponin 2)
- creb3l2 (cAMP responsive element binding protein 3 like 2)
- cxcr4b (C-X-C motif chemokine receptor 4b)
- dusp6 (dual specificity phosphatase 6)
- egfl7 (EGF like domain multiple 7)
- enpp2 (ectonucleotide pyrophosphatase/phosphodiesterase 2)
- entpd1 (ectonucleoside triphosphate diphosphohydrolase 1)
- erg (ETS transcription factor ERG)
- etsrp (ETS1-related protein)
- fli1rs (Fli-1 proto-oncogene, ETS transcription factor-related sequence)
- flt1 (fms related receptor tyrosine kinase 1)
- flt4 (fms related receptor tyrosine kinase 4)
- foxc1b (forkhead box C1b)
- gna12a (G protein subunit alpha 12a)
- gpr84 (G protein-coupled receptor 84)
- grna (granulin a)
- hspa12b (heat shock protein family A (Hsp70) member 12B)
- ifi30a (IFI30 lysosomal thiol reductase a)
- il6st (interleukin 6 cytokine family signal transduce)
- itga6b (integrin subunit alpha 6b)
- itgav (integrin subunit alpha V)
- kdr (kinase insert domain receptor (a type III receptor tyrosine kinase))
- kdrl (kinase insert domain receptor like)
- klf2b (KLF transcription factor 2b)
- klf6a (KLF transcription factor 6a)
- krt8 (keratin 8)
- mafba (MAF bZIP transcription factor Ba)
- mcamb (melanoma cell adhesion molecule b)
- mmp14b (matrix metallopeptidase 14b (membrane-inserted))
- mmp25b (matrix metallopeptidase 25b)
- mpx (myeloid-specific peroxidase)
- msna (moesin a)
- mvp (major vault protein)
- myo1cb (myosin Ic, paralog b)
- myo1ea (myosin IEa)
- naca (nascent polypeptide associated complex subunit alpha)
- nme2b.1 (NME/NM23 nucleoside diphosphate kinase 2b, tandem duplicate 1)
- notch1b (notch receptor 1b)
- notch2 (notch receptor 2)
- npsn (nephrosin)
- optn (optineurin)
- pak2a (p21 protein (Cdc42/Rac)-activated kinase 2a)
- ponzr1 (plac8 onzin related protein 1)
- rab1ab (RAB1A, member RAS oncogene family b)
- rac2 (Rac family small GTPase 2)
- rgs2 (regulator of G protein signaling 2)
- rock2a (rho-associated, coiled-coil containing protein kinase 2a)
- rpl22 (ribosomal protein L22)
- rpl22l1 (ribosomal protein L22-like 1)
- rpl3 (ribosomal protein L3)
- rpl5a (ribosomal protein L5a)
- runx3 (RUNX family transcription factor 3)
- scinlb (scinderin like b)
- sele (selectin E)
- selp (selectin P)
- snx5 (sorting nexin 5)
- sox18 (SRY-box transcription factor 18)
- spi1b (Spi-1 proto-oncogene b)
- stab2 (stabilin 2)
- tek (TEK tyrosine kinase, endothelial)
- tgfb3 (transforming growth factor, beta 3)
- tie1 (tyrosine kinase with immunoglobulin-like and EGF-like domains 1)
- tmsb4x (thymosin beta 4 X-linked)
- tnfrsf1a (tumor necrosis factor receptor superfamily, member 1a)
- vclb (vinculin b)
- vdac2 (voltage-dependent anion channel 2)
- vgll4b (vestigial-like family member 4b)
- wasb (WASP actin nucleation promoting factor b)
- ybx1 (Y box binding protein 1)

Set: neutrophil differentiation
